Integrin signaling
Rattus norvegicus, Reactome, Enrichment Map gene sets

Identifier: R-RNO-354192.1
Note: members projected from human orthologs

Genes (26):
- Akt1 (AKT serine/threonine kinase 1)
- Apbb1ip (amyloid beta precursor protein binding family B member 1 interacting protein)
- Bcar1 (BCAR1 scaffold protein, Cas family member)
- Crk (CRK proto-oncogene, adaptor protein)
- Csk (C-terminal Src kinase)
- Fga (fibrinogen alpha chain)
- Fgb (fibrinogen beta chain)
- Fgg (fibrinogen gamma chain)
- Fn1 (fibronectin 1)
- Grb2 (growth factor receptor bound protein 2)
- Itga2b (integrin subunit alpha 2b)
- Itgb3 (integrin subunit beta 3)
- Pdpk1 (3-phosphoinositide dependent protein kinase-1)
- Ptk2 (protein tyrosine kinase 2)
- Ptpn1 (protein tyrosine phosphatase, non-receptor type 1)
- Rap1a (RAP1A, member of RAS oncogene family)
- Rap1b (RAP1B, member of RAS oncogene family)
- Rapgef3 (Rap guanine nucleotide exchange factor 3)
- Rapgef4 (Rap guanine nucleotide exchange factor 4)
- Rasgrp1 (RAS guanyl releasing protein 1)
- Rasgrp2 (RAS guanyl releasing protein 2)
- Shc1 (SHC adaptor protein 1)
- Sos1 (SOS Ras/Rac guanine nucleotide exchange factor 1)
- Src (SRC proto-oncogene, non-receptor tyrosine kinase)
- Syk (spleen associated tyrosine kinase)
- Tln1 (talin 1)
